Organism: Homo sapiens
Source: Harmonizome dataset TISSUES Text-mining Tissue Protein Expression Evidence Scores
Set type: tissue
Association: protein-tissue associations from automated text-mining of biomedical literature
Measurement: association by text-mining

Genes (608):
FCGR1A, TNF, CASP3, ITGAM, ICAM1, VCAM1, JUN, IL1B, PARP1, BAX, CASP8, ANXA5, CSF2, SELE, BCL2L1, IFNA1, PLAU, CDKN1A, PLA2G4A, NFKBIA, KAT5, XIAP, C5AR1, PLG, CXCL8,
CASP9, AKT1, IL6, CD4, LDB3, FCER2, ITGAL, FN1, MMP9, CEBPE, CTSG, CD14, FOS, HDAC9, STAT1, RARA, PLA2G1B, AIFM1, CARD17P, TNFRSF1A, ITGA4, TP53, CCL2, TNFSF10, PLAUR,
MAPK8, ACOT1, F3, DIABLO, CD34, HSPA4, IL1A, CHMP5, ELANE, TGFB1, BCL2, TLR4, TOP1, IRF1, IL2, SERPINB2, CSF1R, DECR1, LYN, CADM1, CAT, PTGS2, CD36, CDK2, CASP2,
TFRC, CR1, PLCG1, HCK, SCARB2, SMPD2, ZBTB16, SRC, SOD2, CDK1, MMP1, BSG, MYC, CD33, FCGR2A, FADD, ZNF75CP, FASLG, SCARB1, CACNA2D4, TRIM22, SEBOX, ZNF75A, CSF3R, IL4,
ITGA5, PTPN11, CCNA1, SERPINB1, CCR5, TF, H3-7, ERVW-1, CD55, H3-3B, H3-3A, LTA, PTPRO, FGR, NUP88, SELP, LYZ, IL10, PLSCR1, CD86, MAPK14, EGR1, PTPRD, BECN1, STAT2,
FPR1, PRTN3, MS4A7, CDKN1B, PTPN12, BIRC5, SP1, SRGN, PML, CD68, VDR, ANXA1, CD59, PTPA, BIRC2, RNF7, MYO18A, ITGB2, TNFRSF1B, HLA-B, TLR2, PDE4A, TXN, MMP2, NDRG2,
NR3C1, HSP90AA1, SYK, CDA, DOK2, C3AR1, TAT, CKLF, SPN, HDAC1, CCL3, PLA2G2A, LAMP2, BIRC3, CFLAR, FUT4, TYMP, ACTG1, ACTB, STAT3, CDK4, CD44, DEK, PPARG, ENO1,
MXI1, MPO, CD93, GSTA1, DCK, TIMP1, TREM1, CD79A, HLA-G, LY96, CTSD, GSTA3, GSTA4, GSTA2, WT1, GAPDH, CD46, IRF2, PRAME, GNG10, RELA, ICAM2, ERV3-1, DDIT4L, TRADD,
ZNF45, MTOR, FCGR1CP, MLLT10, IFNG, CDC25B, MYB, HMOX1, POLDIP3, C1R, ANPEP, GC, CCNT1, CCR1, SLC11A1, HMGB1, CHEK1, MAPK3, CCNB1, CCND1, RARS1, SPI1, MNDA, APOB, LTF,
ADAM17, NDRG1, PNPLA2, INSR, CD58, PEF1, CPA6, PTPN3, SPHK1, ZCRB1, GRWD1, CPB1, GASK1B, JAK2, CTSB, CDC25C, LTC4S, HDAC6, DPAGT1, RAB5B, MYEOV, CD80, F2R, MEIS1, PRF1,
PCLAF, SNRPB2, CXCL6, JUND, CCL13, SRP19, ATM, PRAM1, IL6R, REL, LPO, HDAC2, DNMT1, BCL2L11, PTPRU, WDR76, RPS6KB1, GPR4, CST7, MBTPS1, ZNF324, MAPKAPK2, ALB, PLAT, RMDN2,
HDAC4, CEBPB, RB1, ZBTB24, CTSZ, CALM3, CALM2, HSPA8, HSPA6, CALM1, MAPK9, CTSS, HRH2, IDH2, ASNS, GRB2, GZMB, CCR2, APAF1, HLA-A, CST9, HADHA, CTRL, SERPINF2, SIRT1,
MRC1, NCAM1, C1S, IL3, GHDC, TNFSF13B, CRKL, DDIT4, ZNF304, GLB1, ODC1, ZHX2, PICALM, TERT, MAN2B2, PLA2G6, CD19, DDX10, INS, DAPK2, CDC25A, HOXB2, IGHV3-30, IKBKB, CXCR2,
VSIR, ALOX5, CCL3L1, CDKN2A, CAMP, H2BC18, H2BC26, CASP4, IL1RN, H2BC9, H2BC5, RUNX1, SNX19, JAK1, H2BC1, HSPD1, HIF1A, RAC1, NOS2, PTGS1, CREB1, IFNB1, NUP214, RETN, ETNK2,
CAB39L, CD40, NUCLEOLIN, CD300LF, H2BC7, H2BC4, PARVG, SELPLG, B2M, TIMP2, CXCL10, CBL, RNASEH2A, LCK, APOE, C3, CRP, TFPI2, LSP1, SMPD1, VEGFA, HRAS, RAC3, NOS3, HDAC8,
AHR, NCF2, ESAM, IFNA2, PLA2G10, CAST, FCN2, CFP, OSM, GSN, IRF8, ADAM15, TLR3, FUT7, TOP2B, SRRM2, CDK6, IRF9, MRAP, ACP3, ABCB1, THBD, HTRA2, PDE4C, RAC2,
CYP1A1, ABL1, CD302, CALR, HBEGF, SF3B2, SELL, KAT2B, YY1, BCR, TLR1, AKR1C1, E2F1, SERPINE1, SERPINB10, ZNF266, CTSH, FAAH, LAMP1, ZNF12, CDK9, ZNF160, PDE4D, CD81, GPX1,
ICAM3, DR1, FCGR2B, TYK2, PCSK7, ETV7, EIF4EBP2, ESF1, TRAF3, HDAC3, GFI1, PMAIP1, CASP6, F10, GPX5, CDC42EP3, PTAFR, HOXA10, CHKA, CLEC12A, GPX4, CD38, SH3BGRL3, HSF1, DNAJC3,
IFIT1, GLIS2, FCER1G, LGALS7, TNFRSF10A, PTEN, CD53, ZXDC, CASP7, PILRA, RTF1, JAM3, TPP2, M6PR, MMP12, ZNF175, DMTF1, FUT9, CIB1, MX1, RPL13A, ZNF692, PKN3, SAMHD1, MAF,
UGCG, CCL15, DDX39B, PPARA, GGCT, MNAT1, CD276, FTH1, DNAJB1, CXCL12, XPO1, SFTPD, MYLK, FGF2, FYN, TOP3A, MYD88, CTSC, DNMT3A, CCR3, PLK1, DNTT, DNMT3B, P2RY2, CP,
CACNA2D3, ZNF222, ASRGL1, TOR2A, FCGR2C, RPL12, TAFAZZIN, NFKBIB, GPR65, IRAK2, TUBA1A, PRKDC, ATG10, SPHK2, CD47, FKBPL, CTSL, GLO1, FES, PRKCD, PTPN13, URI1, RPL34, CMTM1, MYBL2,
IFNA7, CDC42, FERMT3, RELB, SMARCAD1, BTK, PLD1, NCF1C, CES1, RGMA, EIF2AK3, IFNAR2, PXN, KMT2A, PDE4B, FUT5, MGAT5, CYBA, PAK2, TLR9, SOCS3, IL2RA, MAFB, CD82, ST6GAL1,
ITGA2B, MAP2K3, NMS, MGAM, MIR27B, TMEFF1, AZU1, BTG2, NFKBIL1, PLA2R1, PCNA, NCF1, CASP10, STAT6, ETS1, ECI1, FCER1A, CD37, PRKCQ, SDK1, FLT3, PAEP, IFNGR1, TFAP2A, H1-0,
ST6GALNAC5, FTL, RCC1, IDO1, ITGAD, DFFB, ADRB2, HBA1, PTPRCAP, ATF3, IFIT2, SRRM1, MED14, AIRE, MNT, P2RY6, NEK3, HLA-E, RPS6KB2, DTYMK, AXL, ACKR1, CCL8, TRIM24, CDC37,
MMP8, CD9, SYDE1, CCL23, EGR4, HBA2, DAP, S100A9

Set: promonocytic leukemia cell line
